# non-growing cell tip

Organism: Candidozyma auris
Source: Gene Ontology annotations
Aspect: cellular component
Evidence codes: IEA electronic annotation

A cell tip at which no growth takes place. For example, in fission yeast the cell end newly formed by cell division does not grow immediately upon its formation, and lacks actin cytoskeletal structures.

Genes annotated directly (1):
- B9J08_002611: located in, IEA

Further genes annotated to more specific terms (2):
- GLC7 (type 1 serine/threonine-protein phosphatase catalytic subunit GLC7)
- B9J08_004339

Identifier: GO:0035839
Synonyms: non-growing cell end
Parent terms: is a cell tip
Child terms with annotated genes: cell cortex of non-growing cell tip (2)
